PMC9538974-JCB 202111137 TableS3.xlsx-AD16 EX527 Up Genes GO BP-Unnamed 99
Homo sapiens, Enrichr library Rummagene signatures

Study: PMC9538974
Set type: gene sets mined from supplementary tables of open-access papers
Resource: https://rummagene.com/

Labelled up (20):
- GDNF (glial cell derived neurotrophic factor)
- CPT1A (carnitine palmitoyltransferase 1A)
- NUAK1 (NUAK family kinase 1)
- NR2F1 (nuclear receptor subfamily 2 group F member 1)
- STX3 (syntaxin 3)
- MATN2 (matrilin 2)
- SORT1 (sortilin 1)
- PLEKHO1 (pleckstrin homology domain containing O1)
- SIPA1 (signal-induced proliferation-associated 1)
- MAP3K5 (mitogen-activated protein kinase kinase kinase 5)
- TPP1 (tripeptidyl peptidase 1)
- PTPN3 (protein tyrosine phosphatase non-receptor type 3)
- ESRRA (estrogen related receptor alpha)
- NTNG2 (netrin G2)
- ARHGEF10L (Rho guanine nucleotide exchange factor 10 like)
- PLXNA1 (plexin A1)
- COL6A3 (collagen type VI alpha 3 chain)
- ARRDC3 (arrestin domain containing 3)
- MAVS (mitochondrial antiviral signaling protein)
- SELENON (selenoprotein N)
